Compound: LEVOSALBUTAMOL
Species: Homo sapiens
Database: Probes & Drugs

Targets (7):
- NFKB1 (nuclear factor kappa B subunit 1): biochemical pActivity 5.2
- ADRB1 (adrenoceptor beta 1): partial agonist; biochemical pActivity 5.45
- CYP2D6 (cytochrome P450 family 2 subfamily D member 6 (gene/pseudogene)): biochemical pActivity 5.9
- TSHR (thyroid stimulating hormone receptor): biochemical pActivity 6.15
- HIF1A (hypoxia inducible factor 1 subunit alpha): biochemical pActivity 8.1
- ADRB2 (adrenoceptor beta 2): agonist; cellular pActivity 5.88; drug target
- CYP1A2 (cytochrome P450 family 1 subfamily A member 2): biochemical pActivity 4.5
